Transcription factor: Pias3 (protein inhibitor of activated STAT 3)
Species: Mus musculus
Database: TFLink, small-scale evidence

Targets (3):
- Jak2 (Janus kinase 2): inferred by curator [TRRUST]; PMID 29087512, 24486434
- Mitf (melanogenesis associated transcription factor): inferred by curator [TRRUST]; PMID 16368885, 29087512
- Stat3 (signal transducer and activator of transcription 3): inferred by curator [TRRUST]; PMID 29087512, 24486434
